Gene set: hsa-miR-5096
Species: Homo sapiens
Database: Harmonizome dataset TargetScan Predicted Conserved microRNA Targets
Link: http://www.targetscan.org/cgi-bin/targetscan/vert_70/targetscan.cgi?mirg=hsa-miR-5096
Set type: microRNA
Association: target gene-microRNA associations predicted using conserved miRNA seed sequences
Measurement: association by computational motif search

Genes (376):
LCORL, NLK, PRKCE, CDKN2AIP, PPP1CC, TTPAL, ARHGAP33, INPP5A, GRIK2, MAPK9, IRF2, RWDD4, TXLNG, NFYB, SRSF10, LLGL2, SAT2, YTHDF2, APLP2, SLC7A14, ERLIN2, NEDD4L, PITPNM3, NBR1, SST,
CLIC6, ZNF18, H2AJ, CNP, SLC17A4, TTLL2, MGAT4A, SMAP1, RBM17, MBNL1, PRKD3, WASL, HYCC2, IGFBP5, UQCC6, ZZZ3, SRSF2, SOCS7, POU2F2, AGFG1, NBEA, NEUROG1, C20orf202, ACKR5, OPN5,
NSFL1C, UBE2W, C6orf62, TMX4, KCNJ12, LUC7L3, APPL1, TMEM79, FAM114A1, BNC2, GPR84, MTARC1, EGR3, PCSK2, PHLDB2, SAYSD1, CSPP1, FOXN3, RFC1, ZMYM2, RUSC1, SANBR, GATA4, THBS1, GEMIN8,
NRF1, FBXO41, ETF1, LAMA4, EZR, TSTD3P, CGGBP1, SYNGAP1, ZNF217, ICE2, HIPK2, ZNF322, CTNND1, BCL2L1, ABCA4, LY75-CD302, CD302, DOK4, GMFB, LYPD5, KATNBL1, KNG1, ANKFY1, OTULINL, SCAF4,
PIK3R1, SERBP1, ARK2C, SOWAHC, RASGRP3, INPP5B, PNISR, MDGA1, QKI, CORO2A, RPTN, ZFAND3, MPZL2, MTF1, CEP68, ACAP2, DSEL, TNFAIP3, UBTF, APBA1, ALDH1A2, TCEANC2, TRIM23, ANKRD28, UNC5D,
RORC, SMCR8, SYT2, KHSRP, SLFN12, LCOR, CNTLN, SYT7, SFSWAP, RAB39B, SP3, SOS1, PLEKHH2, PPP1R16B, RAB9B, PDHA1, TXNDC5, UNK, DNM3, PAX2, NRARP, FAM117B, KDM7A, RXRA, GPR173,
LSAMP, VAMP2, HNF4G, CDKN1B, PDZD7, CHD2, CSRNP3, INTS6, PLPP3, SPATA18, SUSD6, TM2D3, SV2A, KCNMA1, ZNF697, FOXA2, ZNF654, RET, NETO1, AQP1, SFRP1, SEMA5A, GNB4, BORA, DSC3,
TNRC18, EPC2, WWOX, NABP1, SP5, SPA17, TNRC6A, IKZF2, FGD4, RNF8, SOX5, WSB1, STRN4, UBTD2, NFIA, MET, USP7, EPOP, SATB1, NCOA7, ADNP, CTR9, SH3BGRL2, TANC2, WDR37,
ACTN2, DMRTA2, CXCL12, ANK3, MAP7, RRN3, EREG, C1QTNF7, DEDD, TSPYL5, NEXMIF, CELF2, FZD3, DHRS11, SHC3, USP47, SMOC2, TOMM20, GOLGA1, MAP2K4, PIK3R3, PCSK1, JAZF1, TLE3, PPARGC1A,
GLYR1, TMX1, DAB2IP, FZD4, DLG2, ALAD, PFKFB4, TFDP2, PPIF, SPRY2, KRAS, UQCC1, GPR83, METTL4, DIPK1A, RAB8B, TCF24, MAP3K12, ATRX, CES3, NSD1, SBF2, ASB11, KCTD3, LDLRAP1,
RNF144A, PARD6G, CWC27, STX17, ARMC8, ZMYND11, CNRIP1, ARID1A, RLIM, MAFG, STX16, NRP2, ADAT2, CAMKK2, SLC7A11, SPATA6, DIP2A, SOCS4, ZBTB10, PDGFA, GRM5, ATP1B4, PARP8, SYNC, IRF4,
TCF4, ZBTB18, SHROOM3, UBQLN2, SPCS2, ZNF609, TNF, HOXB3, PDXK, SLC6A15, SSR3, SMIM15, CRIM1, CSNK1G1, TMOD2, CALCRL, LYRM2, SRF, SERINC5, CPLX3, RPP14, BAZ2B, GNL1, ZFP36L2, PXDN,
FUT4, PDP2, PGR, GATC, NR2C2, SLC25A25, UBN2, PTPRT, MIR1915HG, PGM2L1, RAB22A, ZMAT3, RAP2B, PDK3, ACVR1C, EXTL3, FUT9, JARID2, VGLL3, ETV3, TRIL, NR3C1, HMGN2, ZDHHC3, PRRC2B,
EMP1, NUP210, CLLU1, SEC62, IPO7, ALG10B, MDFIC, GDF6, RICTOR, ADCY6, RAB11FIP2, PRR14L, CRPPA, MBNL3, ADCY1, MED12L, MAPK14, MID1, ERMN, RAD18, XIAP, RORA, GATAD2B, PPM1E, ZEB2,
MAPT, DNAJC6, TOR1AIP2, RUNX1T1, GZF1, PBX1, COL5A1, ZRANB1, PAG1, MED29, PRR3, CACNG2, SHE, CAMK2D, TAOK1, ONECUT2, GLIS3, PGM3, RASSF2, TAB3, LDLRAD4, EBF1, VAPB, C1orf21, VPS53,
INO80D
